Organism: Rattus norvegicus
Source: Gene Ontology annotations
Aspect: biological process
Evidence codes: ISO sequence orthology

Genes annotated directly (4):
- Il12a (interleukin 12A): acts upstream of or within, ISO
- Hmgb1 (high mobility group box 1): involved in, ISO
- Ap3b1 (adaptor related protein complex 3 subunit beta 1): involved in, ISO
- Cebpb (CCAAT/enhancer binding protein beta): involved in, ISO

GO term: T-helper 1 cell activation
The change in morphology and behavior of a T-helper 1 cell resulting from exposure to a mitogen, cytokine, chemokine, cellular ligand, or an antigen for which it is specific.
Identifier: GO:0035711
Synonyms: Th1 cell activation
Parent terms: is a CD4-positive, alpha-beta T cell activation
